Kinase: TP53RK (TP53 regulating kinase)
Species: Homo sapiens
Database: KEA3, PhosphoSitePlus 2021 library
Content: substrates from PhosphoSitePlus

Substrates (1):
- TP53 (tumor protein p53)
